# abnormal subarcuate fossa morphology

Organism: Mus musculus
Source: Mouse Genome Informatics, Mammalian Phenotype annotations of single-gene genotypes

any structural anomaly of the irregular depression found on the posterior inner surface of the petrous portion of the temporal bone just below its crest and above and lateral to the internal acoustic meatus

Genes whose perturbation gives this phenotype (1):
- Pou3f4 (POU domain, class 3, transcription factor 4): Pou3f4<tm1Cren>/Y PMID:10407036

Further genes annotated to more specific terms (2):
- Fign (fidgetin)
- pr (porcine tail)

Identifier: MP:0009822
Synonyms: abnormal floccular fossa
Parent terms: is a abnormal cranial fossa morphology; is a abnormal temporal bone petrous part morphology
Child terms with annotated genes: absent subarcuate fossa (2)
